# PKN1 human kinase ARCHS4 coexpression

Organism: Homo sapiens
Source: Enrichr library ARCHS4 Kinases Coexp
Set type: genes whose expression correlates most with the named gene across public RNA-seq samples
Resource: http://amp.pharm.mssm.edu/archs4

Genes (299):
ABCA7, ABHD17A, ACIN1, ADAM8, ADGRE5, AKAP8L, AKT1, ANAPC2, ANXA11, ANXA6, AP1B1, AP5B1, APH1A, ARAP1, ARFGAP1, ARHGAP30, ARHGAP4, ARHGAP45, ARHGDIA, ARHGEF1, ARHGEF18, ARHGEF2, ARRB2, ATAD3A, ATG2A,
ATP13A1, ATP2A3, ATXN2L, ATXN7L3, AXIN1, BAG6, BAX, BLTP2, BOP1, BTBD2, CABIN1, CAPN15, CAPNS1, CARM1, CCAR2, CCDC71, CDC37, CENPB, CHERP, CHTF8, CIC, CIZ1, CLASRP, CLCN7, CLUH,
CMTR1, CNOT3, CORO1B, COTL1, CPSF1, CPSF7, CSK, CSNK1G2, CTDNEP1, CTDSP1, CYBA, DAZAP1, DCAF15, DDX54, DENND4B, DGKZ, DHX38, DIAPH1, DNM2, DPP7, DUS1L, DVL1, EDC4, EEF1D, EEF2,
EFHD2, EGLN2, EHBP1L1, EIF3B, EIF3G, EML3, ERF, ESYT1, FAM53B, FASTK, FBRS, FBRSL1, FBXL19, FBXW5, FLII, FLNA, FLOT2, FMNL1, FZR1, GAA, GAK, GANAB, GATAD2A, GCN1, GIT1,
GMIP, GNAI2, GNB2, GPSM3, GRK2, GRK6, GTPBP6, H1-10, HCFC1, HDAC10, HDAC7, HIRA, HNRNPL, HNRNPUL1, HNRNPUL2-BSCL2, HSF1, IMPDH1, INO80E, INPPL1, INTS1, IRAK1, IRF2BP1, ISY1-RAB43, JADE2, KDM5C,
KHSRP, KLF13, KLF16, KMT2B, LASP1, LDB1, LENG8, LMF2, LMNB2, LRCH4, LRFN4, LRP10, MAN2B1, MAP2K2, MAP3K11, MAP3K3, MAP7D1, MAPKAPK2, MAZ, MBD3, MBOAT7, MED15, MED25, MGAT1, MGAT4B,
MINK1, MLLT6, MOGS, MSN, MTA1, MTA2, MXD4, MYBBP1A, MYH9, MYO1G, MYO9B, NACC1, NADK, NBEAL2, NCLN, NCOR2, NDOR1, NELFB, NEURL4, NOP53, NOP9, NUCB1, NUP210, OGFR, PACS1,
PBX2, PCNX3, PES1, PFKL, PGAP6, PIEZO1, PITPNM1, PLEKHM2, PNPLA6, POLG, POLRMT, POM121, PPAN-P2RY11, PPM1F, PPP1R12C, PPP1R18, PPP1R9B, PRKCSH, PRPF19, PRR12, PRRC2A, PSMD3, PTBP1, PTPA, PTPN23,
PXN, RAB1B, RAB35, RAB43, RAB5C, RABL6, RALY, RAPGEF1, RASGRP2, RAVER1, REPIN1, REXO1, RHOT2, RNF166, RNF40, RNPEPL1, RPL28, RPS6KA4, RUSF1, SART1, SBF1, SBNO2, SCAF1, SCAP, SCRIB,
SCYL1, SDF4, SENP3, SEPTIN9, SETD1A, SF1, SF3A2, SH3BP1, SH3BP5L, SHKBP1, SIN3B, SIPA1, SLC2A4RG, SLC38A10, SLC4A2, SMARCD2, SMG5, SND1, SNRNP70, SRRT, STAT6, STK11, STK40, STRN4, STXBP2,
SUN2, SUPT5H, SUPT6H, SYMPK, SZRD1, TAOK2, TBC1D9B, TCIRG1, TFE3, TGFB1, TKT, TLE5, TLN1, TMC6, TMEM250, TMEM259, TRABD, TRAF7, TRIM28, TSC22D4, TWF2, TYK2, U2AF2, UBE2M, UBTF,
UNC13D, UPF1, USF2, USP19, VARS1, VASP, VPS51, WAS, WDR1, WDR81, WDTC1, XAB2, XPO6, YKT6, ZBTB7B, ZC3H7B, ZDHHC8, ZNF316, ZNF598, ZNF768, ZNF777, ZNF787, ZNF865, ZYX
